Set: pcdh15
Organism: Homo sapiens
Source: Harmonizome dataset GeneRIF Biological Term Annotations
Set type: biological term
Association: gene-biological term associations from literature-supported statements describing functions of genes
Measurement: association by literature curation
protocadherin-related 15. This gene is a member of the cadherin superfamily. Family members encode integral membrane proteins that mediate calcium-dependent cell-cell adhesion. It plays an essential role in maintenance of normal retinal and cochlear function. Mutations in this gene result in hearing loss and Usher Syndrome Type IF (USH1F). Extensive alternative splicing resulting in multiple isoforms has been observed in the mouse ortholog. Similar alternatively spliced transcripts are inferred to occur in human, and additional variants are likely to occur. [provided by RefSeq, Dec 2008] (NCBI Entrez Gene Database, 65217)

Genes (6):
- MYO7A (myosin VIIA)
- PCDH15 (protocadherin related 15)
- CDH23 (cadherin related 23)
- USH2A (usherin)
- ADGRV1 (adhesion G protein-coupled receptor V1)
- MYH14 (myosin heavy chain 14)
